# monocarboxylic acid metabolic process (GO:0032787)

Organism: Danio rerio
Source: FishEnrichr library GO Biological Process 2018
Set type: genes annotated to a Gene Ontology biological process

Genes (42):
aasdh, acot11a, acot11b, acot12, acot16, acot17, acot18, acot19, acot20, acot21, acot22, acot7, agxtb, aldh1a2, btd, cpt1a2b, cpt1aa, cpt1ab, cpt1b, cyp26a1, cyp26c1, dlat, fa2h, gnpat, gpam,
gpat2, kynu, LOC101882012, LOC101884755, me1, me2, me3, mecr, nit2, pck1, pck2, pparaa, pparab, pparda, ppardb, pparg, si:ch73-21k16
